# CD38 -> cADPR/Calcium Signaling

Organism: Homo sapiens
Source: Enrichr library Elsevier Pathway Collection
Set type: genes taking part in a curated pathway
Resource: http://www.transgene.ru/disease-pathways/

Genes (25):
BST1, CNN1, FN1, ITGAM, ITGB2, ITPR1, JUN, LIMK1, LIMK2, MAP2K1, MAP2K2, MAPK1, MAPK3, MYLK, PLCG2, PTK2B, RAF1, RASGRF1, RHOA, ROCK1, RYR1, RYR2, RYR3, SRC, SYK
